# TRPM2-AS

Organism: Homo sapiens
Source: Enrichr library lncHUB lncRNA Co-Expression
Set type: genes whose expression correlates most with the named gene across public RNA-seq samples
Resource: https://amp.pharm.mssm.edu/lnchub/

Genes (100):
ADAT3, ADCK5, AP1M2, ARHGAP8, ARRDC1, AUP1, BBLN, BOLA2, BOLA2-SMG1P6, BOLA2B, C1orf159, CAMKMT, CARM1, CASP6, CATSPERH, CCDC24, CFAP298, CHTF18, CIMIP2A, CITED4, CNKSR1, DFFB, DHX34, DPM3, DUS1L,
EFNA4, FBXL6, FLAD1, GFUS, GRIN2D, H2AX, HGH1, HNRNPAB, HOXB5, KDF1, KRTCAP2, KRTCAP3, LSM7, METTL26, MIF, MMEL1, MOGS, MRPS26, MSX1, NMRAL1, NR2C2AP, NUDT17, OVOL2, PA2G4, PAFAH1B3,
PDCL3, PLPP2, POLR2H, PPDPF, PPP1R35, PPP4C, PRR5-ARHGAP8, PRR7, PRXL2B, PUS1, PUSL1, RAB25, RBBP8NL, RPIA, RPL12, RPL29, RPL39, RPP21, RPP38, RPS15, RPS2, RPS7, RPUSD1, RUVBL2, SAMD10,
SAXO5, SF3B4, SIGIRR, SLC39A4, SLC52A2, SMIM22, SMPD2, SNRPA, TIMCC, TJP3, TMA7, TRAPPC5, TRIM11, TRIM39-RPP21, TRPM2, VMAC, YDJC, ZDHHC12, ZFPL1, ZNF593, ZNF670-ZNF695, ZNF692, ZNHIT2, ZSCAN16, ZSWIM1
